GO term: Pwp2p-containing subcomplex of 90S preribosome
Species: Sus scrofa
Database: Gene Ontology annotations
Description: A protein complex that forms a subcomplex of the 90S preribosome and can interact directly with the 5' External Transcribed Spacer (ETS) of the full length pre-rRNA transcript. In S. cerevisiae, it sediments at 25-30 S and is composed of Pwp2p, Dip2p, Utp21p, Utp13p, Utp18p, and Utp6p.
Identifier: GO:0034388
Synonyms: 25-30 S subcomplex of 90S preribosome; UTP-B complex
Parent terms: is a nuclear protein-containing complex; part of nucleolus; part of 90S preribosome
Aspect: cellular component
Evidence codes: IBA biological aspect of ancestor

Genes annotated directly: part of, IBA (5):
PWP2, UTP18, UTP6, WDR3, WDR36
